TP63 (tumor protein p63)
Homo sapiens, ChEA3, ARCHS4 co-expression library

Content: the 300 genes whose expression follows the factor's most closely across public RNA-seq samples

Co-expressed genes (300):
DSC3, PERP, SERPINB5, PKP1, DSG3, TRIM29, COL17A1, CLCA2, KRT5, GJB2, IRF6, DSP, NECTIN1, GJB3, CDH3, KRT17, KRT14, SERPINB13, KRT6A, CERS3, LAMC2, FGFBP1, LAMB3, GJB5, IL20RB,
BNC1, DSG1, KLF5, ANXA8, ABCA12, KRT6B, ANXA8L1, GPR87, ITGA6, IFFO2, FAT2, LAMA3, PNLIPRP3, SFN, ITGB4, CSTA, ADGRF4, SACK1B, TNS4, DSC1, PKP3, HAS3, AHNAK2, CAPNS2, LYPD3,
DSC2, ZNF750, JUP, PTHLH, KRT16, DMKN, GRHL3, ALS2CL, CWH43, SEMA3F, TGM1, SPINK5, KRT77, PPL, KRT6C, POF1B, FZD6, AQP3, WFDC5, CALML3, SERPINA12, LY6D, LGALS7B, LGALS7, IVL,
FLG2, SERPINB12, MICALL1, FLG, KRT1, SDC1, PLCH2, GJB6, SCEL, KRT15, FERMT1, COL7A1, MPZL2, GJB4, ASPRV1, NCCRP1, GLTP, ITGB6, KRT10, KRT2, SERINC2, HR, DUSP7, KRTDAP, CRYBG1,
PROM2, SBSN, EVPL, LORICRIN, A2ML1, ESRP1, AADACL2, FOXN1, EHF, CNOT12, PGLYRP4, EPPK1, CDSN, CALML5, LCE2B, HEPHL1, KLK7, EFNB1, S100A7, FXYD3, DUOXA1, LCE6A, S100A14, ARTN, PLA2G4E,
NDRG1, ALOX12B, SACK1H, IL36RN, SH3RF2, LY6G6C, ITGA3, CASP14, KCTD11, MYO1B, PGLYRP3, S100A7A, JAG2, PPP1R13L, ITGA2, CTNNBIP1, KRT16P6, SOX15, BPIFC, NECTIN4, RAPGEFL1, GSDMC, SDR9C7, CELSR1, S100A2,
SPRR1B, BICD2, DSG2, KLK5, TINAGL1, LIMA1, KPRP, F11R, SPRR2G, CD109, HES2, SEMA4B, RARG, LCE1E, AJUBA, LCE1C, CBLC, BMAL2, KRT75, PLA2G4F, SLURP1, CAST, LCE5A, LIPK, ENDOU,
GRHL2, GALNT3, CTNND1, TENM2, KIAA1671, PLEK2, ARHGEF5, SLK, DST, GJA1, CPA4, SPRR1A, PSAPL1, MST1R, SPRR2E, CDH1, CLEC2A, PTPRK, AREG, KIF13A, JAG1, CAPN1, KLK10, IGSF3, AMOTL1,
NHSL3, TMPRSS11D, SACK1G, GRHL1, PTGFRN, CLDN1, CDC42BPG, GCLC, GBP6, TGFA, FABP5P7, NIPAL4, CLTB, ST6GALNAC2, ANO1, PAX9, ZNF185, ARHGEF37, NET1, DUOX1, RHOD, CD9, SH3PXD2A, ARHGEF34P, RIPK4,
CRYBG2, RAB38, S100A16, SOWAHC, ALOXE3, LAD1, SPRR2A, FAM25G, RAB25, ITPR3, LIPM, FLNB, MYOF, SERPINB7, FAM25C, SPRR2D, PTPRF, TFAP2A, SERPINB4, ESRP2, KLK8, LCE2D, SLC39A2, ALDH3B2, ATP11B,
LRRC8A, LCE2C, MMP28, SNAI2, TANC1, SLC38A2, UGT1A7, CLIP4, ZBTB7C, NDFIP2, SPINT1, DOCK9, RHCG, EMP1, AADACL3, KIAA1217, TNFRSF21, SACK1F, FGFR3, FOSL2, SLC20A2, SNX33, MINK1, PTPN14, CLIP1,
TGM3, CARD18, CAV2, TMBIM1, SDC4, OSMR, SPRR2B, BNIPL, CAMSAP2, FAM110C, EPS8L1, SEMA3C, TMEM45A, RAD23B, HACD2, HAL, ELMO3, MICAL2, ABCC1, CDCP1, ALOX15B, LPAR3, TMEM79, PADI3, NFE2L1
